Compounds and their targets, DrugCentral
Organism: Clostridium perfringens

oseltamivir: Sialidase (nanH; pIC50 9; enzyme)
peramivir: Sialidase (nanH; pIC50 4.4; enzyme)
quercetin: Sialidase (nanH; pIC50 5.77; enzyme)
rutoside: Sialidase (nanH; pIC50 4.51; enzyme)
